Organism: Mus musculus
Source: miEAA, miRWalk GO mature

microRNAs (11):
mmu-miR-709, mmu-miR-136-5p, mmu-miR-7b-5p, mmu-miR-124-3p, mmu-miR-362-5p, mmu-miR-101a-3p, mmu-miR-758-3p, mmu-miR-149-5p, mmu-let-7b-5p, mmu-miR-181a-5p, mmu-miR-223-3p

microRNA set: GO0090004 positive regulation of establishment of protein localization in plasma membrane
